Galloway-Mowat syndrome 5
Homo sapiens, GenCC gene-disease validity submissions

Identifier: MONDO:0033009

Genes (1):
- TPRKB (TP53RK binding protein): limited (autosomal recessive, Ambry Genetics); limited (unknown, Labcorp Genetics (formerly Invitae)) PMID:22805828 PMID:28805828; strong (autosomal recessive, PanelApp Australia) PMID:28805828 PMID:30053862; limited (autosomal recessive, G2P) PMID:28805828
